microRNA set: RP11-399O19.5
Species: Homo sapiens
Database: miEAA, NPInter mature

microRNAs (1):
hsa-miR-106a-3p
